Organism: Arabidopsis thaliana
Source: Gene Ontology annotations
Aspect: molecular function
Evidence codes: IBA biological aspect of ancestor; IDA direct assay; IEA electronic annotation; ISS sequence or structural similarity

Genes annotated directly (3):
- AT4G34540 (NmrA-like negative transcriptional regulator family protein): enables, ISS PMID:10066819
- PRR1: enables, IDA PMID:18347017; IEA; IBA; ISS PMID:10066819
- PRR2: enables, IDA PMID:18347017; IEA; IBA; ISS PMID:10066819

GO term: pinoresinol reductase activity
Catalysis of the reaction: pinoresinol + NADPH + H+ = lariciresinol + NADP+.
Identifier: GO:0010283
Parent terms: is a oxidoreductase activity, reducing C-O-C group as acceptor
